Organism: Arabidopsis thaliana
Source: Gene Ontology annotations
Aspect: cellular component
Evidence codes: IBA biological aspect of ancestor

Genes annotated directly (2):
- ERCC1 (nucleotide repair protein): part of, IBA
- UVH1 (Restriction endonuclease, type II-like superfamily protein): part of, IBA

GO term: nucleotide-excision repair factor 1 complex
One of several protein complexes involved in nucleotide-excision repair; possesses DNA damage recognition and endodeoxynuclease activities. In S. cerevisiae, it is composed of Rad1p, Rad10p, and Rad14p; in human the subunits are ERCC4/XPF, ERCC1 and XPA, respectively.
Identifier: GO:0000110
Synonyms: NEF1 complex; XPA-ERCC1-ERCC4 complex
Parent terms: is a nucleotide-excision repair complex
